Ankylosis of the elbow joint
Homo sapiens, Enrichr library DisGeNET

Set type: genes associated with a disease
Resource: https://www.disgenet.org

Genes (9):
- WNT7A (Wnt family member 7A)
- FGFR1 (fibroblast growth factor receptor 1)
- DOK7 (docking protein 7)
- PTDSS1 (phosphatidylserine synthase 1)
- FGFR2 (fibroblast growth factor receptor 2)
- GDF5 (growth differentiation factor 5)
- RAPSN (receptor associated protein of the synapse)
- NOG (noggin)
- MUSK (muscle associated receptor tyrosine kinase)
